Cell type: Spermatocytes, Testicle
Species: Homo sapiens
Database: singleCellBase
Subtypes: Early spermatocytes; Spermatogonia; Spermatogonial stem cell
Papers: scRNA-seq Profiling of Human Testes Reveals the Presence of the ACE2 Receptor, A Target for SARS-CoV-2 Infection in Spermatogonia, Leydig and Sertoli Cells | Single-cell analysis of developing and azoospermia Human testicles reveals central role of Sertoli cells | The adult Human testis transcriptional cell atlas
Tissue: Testicle

Markers, PMID 32283711 (4):
- SMC1B (structural maintenance of chromosomes 1B)
- SPO11 (SPO11 initiator of meiotic double strand breaks)
- SYCP1 (synaptonemal complex protein 1)
- TOP2A (DNA topoisomerase II alpha)

Markers, PMID 33173058 (1):
- SYCP3 (synaptonemal complex protein 3)

Markers, PMID 32283711 (5):
- DMRT1 (doublesex and mab-3 related transcription factor 1)
- ID4 (inhibitor of DNA binding 4)
- LMO4 (LIM domain only 4)
- SSX2 (SSX family member 2)
- UCHL1 (ubiquitin C-terminal hydrolase L1)

Markers, PMID 33173058 (1):
FGFR3

Markers, PMID 30315278 (4):
- FGFR3 (fibroblast growth factor receptor 3)
- ID4 (inhibitor of DNA binding 4)
- TCF3 (transcription factor 3)
- UTF1 (undifferentiated embryonic cell transcription factor 1)
